Disease: renal tubular transport disease
Species: Homo sapiens
Database: Rat Genome Database disease ontology annotations
Description: Genetic defects in the selective or non-selective transport functions of the KIDNEY TUBULES.
Identifier: DOID:447
Synonyms: inborn renal tubular transport disorder; Kidney Tubular Transport, Inborn Error; Kidney Tubular Transport, Inborn Errors; Renal Tubular Transport Errors; renal tubular transport, inborn error; renal tubular transport, inborn errors
Parent terms: is a kidney disease; is a inherited metabolic disorder
Child terms with annotated genes: Gitelman syndrome (10); Liddle syndrome (4); Dent disease (3); renal hypomagnesemia 5 with ocular involvement (2); renal hypomagnesemia 4 (1); renal hypomagnesemia 6 (1); renal hypomagnesemia 2 (2); renal hypomagnesemia 7, with or without dilated cardiomyopathy (1); hypophosphatemic nephrolithiasis/osteoporosis 2 (1); Donnai-Barrow syndrome (1); X-linked nephrolithiasis type I (1); nephrogenic syndrome of inappropriate antidiuresis (1); iminoglycinuria (3); oculocerebrorenal syndrome (3); Fanconi syndrome (13); renal tubular acidosis (20); Bartter disease (9); pseudohypoaldosteronism (13); Renal Aminoacidurias (16); HYPOMAGNESEMIA, SEIZURES, AND INTELLECTUAL DISABILITY (2); Renal Hypouricemia (2); Familial Renal Hypouricemia due to Tubular Hypersecretion (1); Familial Hypophosphatemia (13); Hypomagnesemia, Hypertension, and Hypercholesterolemia, Mitochondrial (1); renal glycosuria (6)
Evidence codes: IAGP association of genotype and phenotype; ISO sequence orthology

Genes annotated directly (3):
- CLDN16 (claudin 16): susceptibility, IAGP PMID:10390358
- AUH (AU RNA binding methylglutaconyl-CoA hydratase): susceptibility, IAGP PMID:12434311
- CLCN5 (Cl-/H+ antiporter 5): ISO PMID:12475763

Further genes annotated to more specific terms (102):
- ATP1A1 (ATPase Na+/K+ transporting subunit alpha 1)
- ATP6V0A4 (ATPase H+ transporting V0 subunit a4)
- ATP6V1B1 (ATPase H+ transporting V1 subunit B1)
- ATP6V1C2 (ATPase H+ transporting V1 subunit C2)
- ATP7A (ATPase copper transporting alpha)
- AVPR2 (arginine vasopressin receptor 2)
- BCS1L (BCS1 ubiquinol-cytochrome c reductase complex chaperone)
- BGLAP (bone gamma-carboxyglutamate protein)
- BSND (barttin CLCNK type accessory subunit beta)
- CA2 (carbonic anhydrase 2)
- CAMKMT (calmodulin-lysine N-methyltransferase)
- CASR (calcium sensing receptor)
- CENPF (centromere protein F)
- CLCNKA (chloride voltage-gated channel Ka)
- CLCNKB (chloride voltage-gated channel Kb)
- CLDN19 (claudin 19)
- CLTRN (collectrin, amino acid transport regulator)
- CNNM2 (cyclin and CBS domain divalent metal cation transport mediator 2)
- CTNS (cystinosin, lysosomal cystine transporter)
- CTSB (cathepsin B)
- CUL3 (cullin 3)
- CYP11B1 (cytochrome P450 family 11 subfamily B member 1)
- CYP11B2 (cytochrome P450 family 11 subfamily B member 2)
- DMP1 (dentin matrix acidic phosphoprotein 1)
- EGF (epidermal growth factor)
- EHHADH (enoyl-CoA hydratase and 3-hydroxyacyl CoA dehydrogenase)
- ENPP1 (ectonucleotide pyrophosphatase/phosphodiesterase 1)
- FAM20C (FAM20C golgi associated secretory pathway kinase)
- FBN1 (fibrillin 1)
- FGF23 (fibroblast growth factor 23)
- FOXI1 (forkhead box I1)
- FXYD2 (FXYD domain containing ion transport regulator 2)
- GATM (glycine amidinotransferase)
- GNAS (GNAS complex locus)
- GNAS-AS1 (GNAS antisense RNA 1)
- GNB2 (G protein subunit beta 2)
- GPX3 (glutathione peroxidase 3)
- HNF4A (hepatocyte nuclear factor 4 alpha)
- HNRNPF (heterogeneous nuclear ribonucleoprotein F)
- HNRNPH2 (heterogeneous nuclear ribonucleoprotein H2)
- INPP5B (inositol polyphosphate-5-phosphatase B)
- KCNJ1 (potassium inwardly rectifying channel subfamily J member 1)
- KCNJ10 (potassium inwardly rectifying channel subfamily J member 10)
- KLHL3 (kelch like family member 3)
- KMT2B (lysine methyltransferase 2B)
- LDHA (lactate dehydrogenase A)
- LRP2 (LDL receptor related protein 2)
- LTBR (lymphotoxin beta receptor)
- MAGED2 (MAGE family member D2)
- MEFV (MEFV innate immunity regulator, pyrin)
- MMP2-AS1 (MMP2 antisense RNA 1)
- MT-TI (mitochondrially encoded tRNA isoleucine)
- MT-TS1 (mitochondrially encoded tRNA serine 1 (UCN))
- MYPN (myopalladin)
- NDUFAF6 (NADH:ubiquinone oxidoreductase complex assembly factor 6)
- NHERF1 (NHERF family PDZ scaffold protein 1)
- NR3C2 (nuclear receptor subfamily 3 group C member 2)
- OCRL (OCRL inositol polyphosphate-5-phosphatase)
- PC (pyruvate carboxylase)
- PHEX (phosphate regulating endopeptidase X-linked)
- PPM1B (protein phosphatase, Mg2+/Mn2+ dependent 1B)
- PREPL (prolyl endopeptidase like)
- PTH (parathyroid hormone)
- REN (renin)
- RPL36A-HNRNPH2 (RPL36A-HNRNPH2 readthrough)
- RRAGD (Ras related GTP binding D)
- RRM2B (ribonucleotide reductase regulatory TP53 inducible subunit M2B)
- SCNN1A (sodium channel epithelial 1 subunit alpha)
- SCNN1B (sodium channel epithelial 1 subunit beta)
- SCNN1G (sodium channel epithelial 1 subunit gamma)
- SLC12A1 (solute carrier family 12 member 1)
- SLC12A3 (solute carrier family 12 member 3)
- SLC16A12 (solute carrier family 16 member 12)
- SLC16A12-AS1 (SLC16A12 antisense RNA 1)
- SLC1A1 (solute carrier family 1 member 1)
- SLC22A12 (solute carrier family 22 member 12)
- SLC2A2 (solute carrier family 2 member 2)
- SLC2A9 (solute carrier family 2 member 9)
- SLC34A1 (solute carrier family 34 member 1)
- SLC34A3 (solute carrier family 34 member 3)
- SLC36A2 (solute carrier family 36 member 2)
- SLC3A1 (solute carrier family 3 member 1)
- SLC44A4 (solute carrier family 44 member 4)
- SLC4A1 (solute carrier family 4 member 1 (Diego blood group))
- SLC4A2 (solute carrier family 4 member 2)
- SLC4A4 (solute carrier family 4 member 4)
- SLC5A1 (solute carrier family 5 member 1)
- SLC5A2 (solute carrier family 5 member 2)
- SLC6A19 (solute carrier family 6 member 19)
- SLC6A20 (solute carrier family 6 member 20)
- SLC7A9 (solute carrier family 7 member 9)
- SLITRK2 (SLIT and NTRK like family member 2)
- SNORD118 (small nucleolar RNA, C/D box 118)
- STK39 (serine/threonine kinase 39)
- STX16 (syntaxin 16)
- TMEM107 (transmembrane protein 107)
- TRRAP (transformation/transcription domain associated protein)
- VDR (vitamin D receptor)
- WDR72 (WD repeat domain 72)
- WHAMM (WASP homolog associated with actin, golgi membranes and microtubules)
- WNK1 (WNK lysine deficient protein kinase 1)
- WNK4 (WNK lysine deficient protein kinase 4)
